abnormal cortical ventricular zone morphology
Mus musculus, Mouse Genome Informatics, Mammalian Phenotype annotations of single-gene genotypes

any structural anomaly of a transient region of the developing cerebral cortex that contains migrating neurons, radial glial cells, and a large population of cycling multipotent neural stem cells that generate newborn neurons

Identifier: MP:0008458
Synonyms: abnormal VZ morphology
Parent terms: is a abnormal telencephalon development
Child terms with annotated genes: abnormal cortical ventricular zone thickness (7); abnormal cortical ventricular zone cell density (2)

Genes whose perturbation gives this phenotype (17):
- Ccdc39 (coiled-coil domain containing 39): Ccdc39<prh>/Ccdc39<prh> PMID:29317443
- Cep135 (centrosomal protein 135): Cep135<em2Mama>/Cep135<em2Mama> PMID:34237032
- Cep63 (centrosomal protein 63): Cep63<Gt(EUCE0251h11)Hmgu>/Cep63<Gt(EUCE0251h11)Hmgu> PMID:26158450
- Dmrta2 (doublesex and mab-3 related transcription factor like family A2): Dmrta2<tm1Ejbd>/Dmrta2<tm1Ejbd> PMID:22923088
- Dync1h1 (dynein cytoplasmic 1 heavy chain 1): Dync1h1<tm1.1Ics>/Dync1h1<+> PMID:36933672
- Eml1 (echinoderm microtubule associated protein like 1): Eml1<tm1.2Ics>/Eml1<tm1.2Ics> PMID:31173351
- Gnb1 (guanine nucleotide binding protein (G protein), beta 1): Gnb1<Gt(prvSStrap)4B8Yiw>/Gnb1<Gt(prvSStrap)4B8Yiw> PMID:20186915
- Hnrnpa3 (heterogeneous nuclear ribonucleoprotein A3): Hnrnpa3<em1Ionsz>/Hnrnpa3<em1Ionsz> PMID:32321712
- Katnb1 (katanin p80 (WD40-containing) subunit B 1): Katnb1<tm1a(EUCOMM)Hmgu>/Katnb1<tm1a(EUCOMM)Hmgu> PMID:25521379
- Kif20b (kinesin family member 20B): Kif20b<magoo>/Kif20b<magoo> PMID:24173802
- Napa (N-ethylmaleimide sensitive fusion protein attachment protein alpha): Napa<hyh>/Napa<hyh> PMID:14758363
- Pax6 (paired box 6): Pax6<3Neu>/Pax6<+> PMID:19474196
- Pcnt (pericentrin (kendrin)): Pcnt<Gt(RRU388)Byg>/Pcnt<Gt(RRU388)Byg> PMID:25220058
- Ptbp2 (polypyrimidine tract binding protein 2): Ptbp2<tm1.1Rbd>/Ptbp2<tm1.1Rbd> PMID:22802532; Ptbp2<Gt(NPX210)Byg>/Ptbp2<Gt(NPX210)Byg> PMID:22802532
- Trp53bp2 (transformation related protein 53 binding protein 2): Trp53bp2<tm1Xlu>/Trp53bp2<tm1Xlu> PMID:20619750
- Wdr62 (WD repeat domain 62): Wdr62<tm3a(EUCOMM)Hmgu>/Wdr62<tm3a(EUCOMM)Hmgu> PMID:34059773
- Zbtb18 (zinc finger and BTB domain containing 18): Zbtb18<tm1Haok>/Zbtb18<tm1Haok> PMID:19409883

Further genes annotated to more specific terms (9):
Arx, Cbln1os, Psen1, Smarca1, Sox11, Sptan1, Thoc2, Tuba1a, Wdfy3
